Organism: Homo sapiens
Source: Rat Genome Database disease ontology annotations
Evidence codes: IAGP association of genotype and phenotype

Genes annotated directly (1):
- RBM12 (RNA binding motif protein 12): susceptibility, IAGP from OMIM

Disease: schizophrenia 19
A schizophrenia that has material basis in heterozygous mutation in the RBM12 gene on chromosome 20q11.
Identifier: DOID:0080281
Synonyms: RBM12-RELATED CONDITION; schizophrenia 19 with or without an affective disorder; SCZD19
Parent terms: is a schizophrenia
